Disease: Compensated hypothyroidism
Species: Homo sapiens
Database: DisGeNET, all sources
UMLS: C0342162
Class: Disease or Syndrome

Score 0.1 to 0.3 (5):
TG, FOXI1, KCNJ10, SLC26A4, NKX2-1

Score below 0.1, mostly text-mined (2):
- TSHR (thyroid stimulating hormone receptor)
- GH1 (growth hormone 1)
